# inviable after spore germination, multiple cell divisions, abnormal morphology

Organism: Schizosaccharomyces pombe
Source: PomBase single-locus phenotype annotations

A phenotype in which a spore germinates to produce a cell of abnormal morphology (i.e. size, shape, or structure) that undergoes two or more rounds of cell division, and then dies.

Genes whose perturbation gives this phenotype (63):
- taf2 (TATA-binding protein-associated factor Taf2): taf2delta (deletion, microscopy) PMID:23697806
- skb15 (p21-activated protein kinase inhibitor Skb15): skb15delta (deletion, microscopy) PMID:11389855
- vps52 (GARP complex subunit Vps52): vps52delta (deletion, microscopy) PMID:23697806
- pps1 (CDP-diacylglycerol-serine O-phosphatidyltransferase Pps1): pps1delta (deletion, microscopy) PMID:23697806
- sec5 (exocyst complex subunit Sec5): sec5delta (deletion, microscopy) PMID:23697806
- vps54 (GARP complex subunit Vps54): vps54delta (deletion, microscopy) PMID:23697806
- gpi12 (pig-L family GPI synthesis protein): gpi12delta (deletion, microscopy) PMID:23697806
- rfc4 (DNA replication factor C complex subunit Rfc4): rfc4delta (deletion, microscopy) PMID:23697806
- ufd1 (Hrd1 ubiquitin ligase complex subunit Ufd1): ufd1delta (deletion, microscopy) PMID:23697806
- wdr55 (WD repeat-containing protein): wdr55delta (deletion, microscopy) PMID:23697806
- taf9 (SAGA complex/transcription factor TFIID complex subunit Taf9): taf9delta (deletion, microscopy) PMID:23697806
- cdc123 (translation initiation factor eIF2 assembly protein): cdc123delta (deletion, microscopy) PMID:23697806
- hem15 (ferrochelatase Hem15): hem15delta (deletion, microscopy) PMID:23697806
- nup120 (nucleoporin, WD repeat Nup120): nup120delta (deletion, microscopy) PMID:23697806
- pta1 (cleavage and polyadenylation specificity factor complex subunit Pta1): pta1delta (deletion, microscopy) PMID:23697806
- trs65 (TRAPP complex subunit Trs65): trs65delta (deletion, microscopy) PMID:23697806
- cwp1 (geranylgeranyltransferase type 1 alpha subunit Cwp1): cwp1delta (deletion, microscopy) PMID:23697806
- dbp6 (ATP-dependent RNA helicase Dbp6): dbp6delta (deletion, microscopy) PMID:23697806
- phf2 (Lsd1/2 complex PHD finger domain-containing protein Phf2): phf2delta (deletion, microscopy) PMID:23697806
- alg2 (mannosyltransferase complex subunit Alg2): alg2delta (deletion, microscopy) PMID:23697806
- taf13 (transcription factor TFIID complex subunit Taf13): taf13delta (deletion, microscopy) PMID:23697806
- vma9 (V-type ATPase V0 subunit e): vma9delta (deletion, microscopy) PMID:23697806
- sfc2 (transcription factor TFIIIA): sfc2delta (deletion, microscopy) PMID:23697806
- pep3 (ubiquitin-protein ligase E3): pep3delta (deletion, microscopy) PMID:23697806
- pat1 (serine/threonine protein kinase Ran1/Pat1): pat1delta (deletion, microscopy) PMID:23697806
- rfc3 (DNA replication factor C complex subunit Rfc3): rfc3::ura4+ (disruption, Null, microscopy) PMID:10588638
- alp41 (GTP-binding protein involved in beta-tubulin folding Alp41): alp41delta (deletion, microscopy) PMID:23697806
- mmi1 (YTH family RNA-binding protein Mmi1): mmi1delta (deletion, microscopy) PMID:23697806
- vps51 (GARP complex subunit Vps51): vps51delta (deletion, microscopy) PMID:23697806
- vps11 (HOPs complex subunit Pep5/Vps11): vps11delta (deletion, microscopy) PMID:23697806
- taf5 (transcription initiation factor TFIID subunit 5): taf5delta (deletion, microscopy) PMID:23697806
- taf11 (transcription factor TFIID complex subunit Taf11): taf11delta (deletion, microscopy) PMID:23697806
- swf1 (palmitoyltransferase Swf1): swf1delta (deletion, microscopy) PMID:23697806
- sec15 (exocyst complex subunit Sec15): sec15delta (deletion, microscopy) PMID:23697806
- yth1 (cleavage and polyadenylation specificity factor complex subunit Yth1): yth1delta (deletion, microscopy) PMID:23697806
- ryh1 (Rab family GTPase Ryh1): ryh1delta (deletion, microscopy) PMID:23697806
- mis19 (protein Mis19): mis19delta (deletion, microscopy) PMID:23697806
- ipa1 (mRNA processing protein): ipa1delta (deletion, microscopy) PMID:23697806
- cem1 (3-oxoacyl-): cem1delta (deletion, microscopy) PMID:23697806
- ucp3 (GTPase-activating protein Ucp3): ucp3delta (deletion, microscopy) PMID:23697806
- mcs6 (transcription factor TFIIH associated cyclin-dependent protein kinase Mcs6): mcs6delta (deletion, microscopy) PMID:23697806
- srb4 (mediator complex subunit Med17): srb4delta (deletion, microscopy) PMID:23697806
- mis18 (kinetochore protein Mis18): mis18delta (deletion, microscopy) PMID:23697806
- dld1 (dihydrolipoamide dehydrogenase Dld1): dld1delta (deletion, microscopy) PMID:23697806
- scj1 (DNAJ domain-containing protein Scj1): scj1delta (deletion, microscopy) PMID:23697806
- pch1 (P-TEFB-associated cyclin T Pch1): pch1delta (deletion, microscopy) PMID:9115279
- trs23 (TRAPP complex subunit Trs23): trs23delta (deletion, microscopy) PMID:23697806
- rfc2 (DNA replication factor C complex subunit Rfc2): rfc2delta (deletion, microscopy) PMID:23697806
- cnp20 (centromere receptor protein cnp20): cnp20delta (deletion, microscopy) PMID:23697806
- bpl1 (biotin-protein ligase): bpl1delta (deletion, microscopy) PMID:23697806
- kap104 (karyopherin/importin beta family nuclear import signal receptor Kap104): kap104delta (deletion, microscopy) PMID:23697806
- srp21 (signal recognition particle subunit Srp21): srp21delta (deletion, microscopy) PMID:23697806
- zas1 (transcription regulator Zas1): zas1delta (deletion, microscopy) PMID:23697806
- taf6 (TATA-binding protein-associated factor TAF6): taf6delta (deletion, microscopy) PMID:23697806
- dfg10 (steroid dehydrogenase): dfg10delta (deletion, microscopy) PMID:23697806
- spt5 (DSIF transcription elongation factor complex subunit Spt5): spt5delta (deletion, microscopy) PMID:23697806
- SPOM_SPBC1A4.11C (uncharacterized protein): SPBC1A4.11cdelta (deletion, microscopy) PMID:23697806
- taf8 (transcription factor TFIID complex subunit 8): taf8delta (deletion, microscopy) PMID:23697806
- sfc1 (transcription factor TFIIIC subunit Sfc1): sfc1delta (deletion, microscopy) PMID:23697806
- sec3 (exocyst complex subunit Sec3): sec3delta (deletion, microscopy) PMID:23697806
- gls1 (glucosidase I Gls1): gls1delta (deletion, microscopy) PMID:23697806
- utp22 (Nrap domain-containing protein): utp22delta (deletion, microscopy) PMID:23697806
- rfc1 (DNA replication factor C complex subunit Rfc1): rfc1deltaC720-934 (partial_amino_acid_deletion, Not assayed or wild type, microscopy) PMID:16040599

Further genes annotated to more specific terms (144):
- rhb1 (Rheb GTPase Rhb1)
- prp43 (ATP-dependent RNA helicase Prp43)
- tif313 (translation initiation factor eIF3m)
- snf21 (RSC-type complex ATPase Snf21)
- trs33 (TRAPP complex subunit Trs33)
- ndc80 (protein Ndc80)
- uba3 (NEDD8-activating enzyme uba3)
- mtr10 (karyopherin Mtr10)
- lsm3 (U6 snRNP-associated protein Lsm3)
- nse4 (non-structural maintenance of chromosome element 4)
- prp24 (RNA-binding protein Prp24)
- nup186 (nucleoporin Nup186)
- mcb1 (mini-chromosome maintenance complex-binding protein mcb1)
- pmh1 (transcription factor TFIIK complex ubiquitin-protein ligase E3 subunit, Pmh1)
- cbc1 (nuclear cap-binding complex large subunit)
- bot1 (mitochondrial ribosomal protein subunit S45)
- cbc2 (nuclear cap-binding complex large subunit)
- rrn10 (RNA polymerase I upstream activation factor complex subunit Rrn10)
- mtf1 (RNA polymerase-specificity factor Mtf1)
- cdc1 (DNA-directed DNA polymerase delta subunit Cdc1)
- sec26 (coatomer beta subunit Sec26)
- cul4 (CLRC complex subunit, cullin 4)
- brf1 (transcription factor TFIIIB subunit Brf1)
- tra2 (phosphatidylinositol kinase-like protein Tra2)
- mug174 (coilin Mug174)
- rpl2302 (60S ribosomal protein L23)
- pot1 (shelterin complex subunit Pot1)
- ssl1 (transcription factor TFIIH complex subunit Ssl1)
- teb1 (Myb family telomere binding protein)
- spp1 (DNA primase catalytic subunit Spp1)
- sgp1 (sphingosine-1-phosphate phosphatase)
- erg6 (sterol 24-C-methyltransferase Erg6)
- pac1 (double-strand-specific ribonuclease Pac1)
- pcm1 (mRNA 5'-cap (guanine-N7-)-methyltransferase Pcm1)
- lsm2 (U6 snRNP-associated core protein)
- prh1 (ATP-dependent RNA helicase Prh1)
- psu1 (beta-glucosidase Psu1)
- dip2 (U3 snoRNA associated protein Dip2)
- ubc12 (NEDD8-conjugating enzyme Ubc12)
- jmj3 (Lid2 complex histone demethylase H3-K36 subunit Jmj3)
- msl1 (U2 snRNP-associated protein Msl1)
- naa25 (NatB N-acetyltransferase complex regulatory subunit Naa25)
- usp103 (U1 snRNP-associated protein Usp103)
- shk1 (PAK-like kinase Shk1)
- pop100 (Rnase P/MRP subunit)
- apc11 (anaphase-promoting complex ubiquitin -protein ligase E3 subunit Apc11)
- pfh1 (DNA repair and recombination protein)
- tfb4 (transcription factor TFIIH complex subunit Tfb4)
- stn1 (telomere cap complex subunit Stn1)
- rmp1 (ribonuclease MRP complex subunit)
- mcm3 (MCM DNA helicase complex subunit Mcm3)
- cdc2 (cyclin-dependent protein kinase Cdk1/Cdc2)
- nop9 (RNA-binding protein Nop9)
- rps1601 (40S ribosomal protein uS9)
- nop14 (U3 snoRNP protein Nop14)
- sfc9 (transcription factor TFIIIC complex subunit Sfc9)
- SPOM_SPAC3H5.11 (NAD/NADH kinase)
- acr1 (RNA polymerase I upstream activation factor complex subunit Acr1)
- thi20 (phosphomethylpyrimidine kinase Thi20)
- top3 (DNA topoisomerase III)
- kms2 (protein Kms2)
- tho2 (THO complex subunit Tho2)
- prp38 (U4/U5/U6 small nuclear ribonucleoprotein complex subunit PRP38)
- pst3 (SIN3 family co-repressor, Clr6 and Rpd3L histone deacetylase complex subunit Pst3)
- dcp1 (mRNA-decapping complex regulatory subunit Dcp1)
- sec13 (GATOR2-SEACAT complex/COPII-coated vesicle component/nuclear pore outer ring WD repeat protein Sec13)
- stt3 (oligosaccharyltransferase subunit Stt3)
- plp2 (phosducin family protein)
- hus5 (small ubiquitin-like modifier-conjugating enzyme Hus5)
- nse3 (Smc5-6 complex non-SMC MAGE family subunit Nse3)
- tmp1 (thymidylate kinase Tmp1)
- mcm5 (MCM DNA helicase complex subunit Mcm5)
- tif306 (translation initiation factor eIF3f)
- rbx1 (SCF ubiquitin ligase complex subunit Rbx1)
- rps21 (40S ribosomal protein S21)
- srp2 (guard protein for 5'-capping of pre-mRNAs Srp2/Npl3)
- mzt1 (putative mitotic spindle organizing protein Mzt1)
- rpb4 (DNA-directed RNA polymerase II subunit Rpb4)
- rpb11 (DNA-directed RNA polymerase II core subunit Rpb11)
- aim29 (protein aim29)
- dfp1 (Hsk1-Dfp1 kinase complex regulatory subunit Dfp1)
- rsc9 (RSC complex subunit Rsc9)
- ssn6 (transcriptional corepressor Ssn6)
- prp18 (U5 snRNP-associated protein Prp18)
- cdc37 (Hsp90 co-chaperone Cdc37)
- nip7 (RNA-binding and ribosome biogenesis protein)
- fyu1 (UTP-glucose-1-phosphate uridylyltransferase)
- gea1 (guanyl-nucleotide exchange factor)
- mal2 (kinetochore protein mal2)
- mse1 (glutamyl--tRNA (Glu) ligase Mse1)
- uba5 (NEDD8-activating enzyme uba5)
- nup44 (FG-nucleoporin Nup44)
- dcp2 (mRNA-decapping complex catalytic subunit Dcp2)
- cwf15 (protein Cwf15)
- mcs2 (transcription factor TFIIH complex cyclin Mcs2)
- myo2 (myosin II heavy chain myo2)
- mcm7 (DNA replication licensing factor Mcm7)
- bur6 (negative cofactor 2 complex subunit Bur6)
- nuc2 (anaphase-promoting complex TPR lobe subcomplex subunit Apc3)
- pdc101 (pyruvate decarboxylase)
- nob1 (ribosome biogenesis protein Nob1)
- nup211 (nucleoporin nup211)
- suc1 (cyclin-dependent protein kinase regulatory subunit Suc1)
- rmi1 (RecQ mediated genome instability protein Rmi1)
- cwf20 (protein Cwf20)
- clr6 (class 1 histone deacetylase Clr6)
- orc2 (origin recognition complex subunit Orc2)
- apc13 (anaphase-promoting complex TPR lobe accessory factor Apc13)
- rpf1 (Brix domain-containing protein Rpf1)
- nse1 (Smc5-6 complex ubiquitin-protein ligase E3 subunit Nse1)
- alp21 (tubulin-specific chaperone cofactor E)
- orb6 (serine/threonine protein kinase Orb6)
- wdr74 (ribosome biogenesis protein wdr74)
- rxt3 (Clr6 and Rpd3L histone deacetylase complex LCCL domain subunit Rxt3)
- res1 (MBF transcription factor complex subunit Res1)
- npl4 (ubiquitin ligase complex subunit Npl4)
- gar1 (H/ACA snoRNP pseudouridylase subunit Gar1)
- pro3 (delta-1-pyrroline-5-carboxylate reductase)
- cwf7 (Prp19 complex subunit Cwf7)
- ned8 (ubiquitin-like protein modifier for cullin Ned8)
- tbc1 (tubulin specific chaperone cofactor C Tbc1)
- aco1 (aconitate hydratase)
- rpo41 (RNA polymerase Rpo41)
- cdc17 (ATP-dependent DNA replication ligase Cdc17)
- gup1 (MBOAT family O-acyltransferase)
- sog2 (leucine-rich repeat protein Sog2)
- tim23 (TIM23 translocase complex subunit Tim23)
- pbn1 (GPI synthesis protein pig-X)
- ten1 (telomere cap complex subunit Ten1)
- med14 (mediator complex subunit Med14)
- nak1 (PAK-like kinase Nak1)
- cdc24 (DNA replication protein Cdc24)
- cul1 (cullin 1)
- rpp21 (RNase MRP subunit)
- tpz1 (telomere-protecting protein)
- shq1 (box H/ACA snoRNP assembly protein Shq1)
- ncb2 (transcription corepressor)
- nup97 (nuclear pore complex component nup97)
- slx8 (SUMO-targeted ubiquitin-protein ligase E3 Slx8)
- adf1 (cofilin)
- gtr2 (RagC/D GTPase Gtr2)
- sds3 (Clr6 and Rpd3L histone deacetylase complex subunit Sds3)
- rpn11 (proteasome regulatory particle lid subunit RPN11)
- cdc13 (G2/M B-type cyclin Cdc13)

Identifier: FYPO:0002148
Synonyms: inviable following spore germination, multiple cell divisions, abnormal morphology; inviable germinated spore, multiple cell divisions, abnormal morphology; lethal after spore germination, multiple cell divisions, abnormal morphology
Parent terms: is a inviable vegetative cell with abnormal cell morphology; is a inviable after spore germination, multiple cell divisions
Child terms with annotated genes: inviable after spore germination, multiple cell divisions, elongated cell (122); inviable after spore germination, multiple cell divisions, spheroid cell (4); inviable after spore germination, multiple cell divisions, abnormal cell shape, normal cell size (17); inviable after spore germination, multiple cell divisions, septated cell with abnormal morphology (2); inviable after spore germination, multiple cell divisions, swollen cell (5); inviable after spore germination, multiple cell divisions, spherical cell with cell lysis (1)
